# ZNF704 (zinc finger protein 704)

Organism: Homo sapiens
Source: ChEA3 tissue library, lung
Content: genes co-expressed with the factor in samples of this tissue

Co-expressed genes (300):
LIFR, GAB1, ITGA9, GUCY1A2, DDX17, RAPGEF5, NFIB, PTPRD, COL21A1, PUM2, MACF1, KIDINS220, FNBP1L, TRIL, AFDN, FREM2, CPAMD8, PRDM6, MAGI3, RGS7BP, NYNRIN, ADGRB3, BMPR2, DOCK9, ZBTB44,
SHROOM4, RAVER2, UTRN, MEOX2, PREX2, DYRK1A, KDR, ZC3H11A, PPP1R13B, RSPO2, DTX4, SCN7A, UNC13B, BLTP1, FAT4, CGNL1, ATP11A, ANKRD50, DOP1A, NDNF, SP1, PIEZO2, UBN2, BMP3, NKD1,
CTNND1, SLC25A27, COL6A6, SESTD1, ADGRL2, ROBO2, SETBP1, NR3C2, PDZD2, AXIN2, ADGRF5, SMAD4, NUMA1, CTDSP2, ERBB3, CADPS2, ZBTB37, FREM1, BMP5, ARFGEF3, ZMYM2, ITGA8, MARF1, PCMTD2, GARRE1,
NHSL1, SERINC5, PHF10, ARHGEF12, EPB41L5, SPATA6, H6PD, UNC5C, TLE2, PATJ, USP54, MAGI1, MECOM, DACH1, WDFY3, AFF1, TANC1, SIK2, KANSL1L, RNF144A, MED13L, DOCK4, PALMD, OCLN, NEBL,
CTNNB1, ABCA8, TIA1, PLXDC2, LIMCH1, PCDH12, ALDH5A1, YAP1, CASD1, QKI, IGSF10, CD93, ZNF84, HECW2, ARHGAP31, TMTC2, ATP1A1, SMARCA5, RBM26, HMCN1, IRF2BP2, RASL12, DDX6, ZKSCAN8, RALGAPA2,
ASH1L, TCF4, LIMD1, NR2C2, ZMYND11, PLEKHH2, SH3D19, ANKRD6, MYH10, FBXO11, RGL2, NDRG2, FAM184A, EDNRA, ADH1B, GPC3, AKAP11, ZNF423, SOX13, KLHL24, RNF180, KIAA0408, CD46, SECISBP2L, CREBBP,
SENP6, MAML2, PTPRB, PLEKHG1, AMOT, TNS1, APLNR, KCTD12, CHD6, PIK3C2B, ACSS3, GTF2I, MLLT6, RUFY3, RGL1, IL17RE, HIPK3, NEURL1B, FZD1, POGZ, PHF2, TMEM132C, PPP1R12B, FAT3, KIAA1217,
FGD5, FGFR2, MPDZ, STOX2, TARBP1, ZNF33A, DCHS1, SOS1, LRP6, PTCH1, VPS13D, PARD3B, GNAQ, BRAF, KMT2C, SHE, POGK, SPTBN1, TRPC6, TBX4, VANGL2, SMTNL2, CALCRL, CDH5, SLIT2,
SORT1, EPC2, SLC15A2, PLP1, PTPN13, PPP2R5A, PGR, NOD1, PEG3, ZKSCAN1, MBTD1, PRLR, SORBS1, CILK1, PLCH1, ANOS1, ZNF711, NEDD4L, TMEM63A, MYO5C, EP300, AQP4, KIAA1671, C1orf116, HECTD2,
ZNF664, ZNF248, GUCY1A1, WNK1, GTF2IRD2B, ZNF33B, PBX2, SETD2, SCARB2, HIP1, SERTAD4, PHF3, BAZ2B, SLC35E2B, NKTR, COBLL1, KL, EHF, SPRED1, ZNF514, NET1, ELF5, DLC1, MRTFB, ZNF300P1,
PLXNA2, EFCAB14, SLC25A36, NPNT, ESRP2, ENPEP, INSR, COBL, SF3B1, SNX1, ATP8A1, LMO7, DPY19L4, GDF10, PRDM11, FGD4, CECR2, RERE, CRISPLD1, FAM8A1, COL6A5, CYYR1, BRWD1, PTPRG, FRY,
TAPT1, FBN3, WNT2, SPRING1, SELENOP, ZNF608, EDNRB, DAPK1, KLHDC10, UBR3, HECTD4, ARHGAP28, STRN, KMT5B, MYO1D, PPP1R9A, ZNF532, DAAM2, MYO6, HHIP, ATP13A4, ANKS1A, FILIP1, PHIP, ECM2
